Organism: Homo sapiens
Source: LncTarD

Positively regulated targets (1):
- Linc-00313: Glioblastoma, RNA stability, tumorigenesis(+);cell proliferation(+);cell invasion(+); PMID 31427569

Negatively regulated targets (3):
- CYTOR (cytoskeleton regulator RNA): Malignant glioma, interact with protein, cell proliferation(+);cell invasion(+);cell growth(+);cell invasion(+); PMID 31799670
- MALAT1 (metastasis associated lung adenocarcinoma transcript 1): Gastric cancer, RNA stability, cancer progression(-); PMID 28942451
- UCA1 (urothelial cancer associated 1): Hepatocellular carcinoma, transcriptional regulation, cancer progression(-); PMID 31040354

Regulator (lncRNA or gene): UPF1 (UPF1 RNA helicase and ATPase)
